Compound: 3-Methylglucose
Species: Homo sapiens
Database: DSigDB
Evidence: text mining of abstracts

Genes named with it (5):
- GCG (glucagon): PMID 20420761, 20420761, 20501683, 20501683, 20829521, 20829521
- ATP8A2 (ATPase phospholipid transporting 8A2): PMID 21241457, 20231288, 22796010, 20371493, 24200979, 24177030
- HERC2 (HECT and RLD domain containing E3 ubiquitin protein ligase 2): PMID 21384913, 22899793, 24365405, 24598365, 19278877, 22763120
- IRS4 (insulin receptor substrate 4): PMID 22982470, 20596724, 21940847, 20516259, 19940100
- INS (insulin): PMID 20303969, 23350546, 24222345, 19278877, 22227267, 20869203
